Organism: Homo sapiens
Source: DISEASES (Jensen lab), knowledge channel; confidence from 1 to 5

Genes annotated directly (1):
- NGLY1 (N-glycanase 1): confidence 5, MedlinePlus

Term: congenital disorder of deglycosylation 1
A carbohydrate metabolic disorder that is characterized by global developmental delay, hypotonia, abnormal involuntary movements, and alacrima or poor tear production and that has material basis in homozygous or compound heterozygous mutation in the NGLY1 gene on chromosome 3p24.
Identifier: DOID:0060728
Synonyms: CDDG; CDDG1; deficiency of N-glycanase 1; NGLY1-CDDG; NGLY1-deficiency; NGLY1-related condition
Parent terms: is a autosomal recessive disease; is a congenital disorder of deglycosylation
